# autophagy of nucleus (GO:0044804)

Organism: Drosophila melanogaster
Source: FlyEnrichr library GO Biological Process 2018
Set type: genes annotated to a Gene Ontology biological process

Genes (12):
Atg12 Atg13 Atg17 Atg18a Atg18b Atg2 Atg3 Atg4a Atg5 Atg7 Atg9 CG11975
